# PMC10525645__F2

Organism: Homo sapiens
Source: Harmonizome dataset PFOCR Pathway Figure Associations 2024
Set type: pathway
Association: protein-pathway associations extracted from figures in published literature
Measurement: association by literature curation

Simplified scheme for the conversion of food-derived copper into biovaluable copper (Pathway Figure Optical Character Recognition, )

Genes (7):
ALB ATOX1 ATP7A ATP7B COX17 CP SOD1

Study: PMC10525645
Link: https://pfocr.wikipathways.org/figures/PMC10525645__F2.html
